Organism: Mus musculus
Source: RegNetwork

Targets (13):
- Adrb3 (adrenergic receptor, beta 3)
- Apobec4 (apolipoprotein B mRNA editing enzyme catalytic polypeptide-like 4)
- Arl15 (ADP-ribosylation factor-like 15)
- Astn2 (astrotactin 2)
- Crebzf (CREB/ATF bZIP transcription factor)
- Fgf18 (fibroblast growth factor 18)
- Fuz (fuzzy planar cell polarity protein)
- Gap43 (growth associated protein 43)
- Hoxc4 (homeobox C4)
- Mtmr2 (myotubularin related protein 2)
- Plp1 (proteolipid protein (myelin) 1)
- Slc4a4 (solute carrier family 4 (anion exchanger), member 4)
- Wfdc13 (WAP four-disulfide core domain 13)

Regulator: mmu-miR-881-5p
